# spliceosomal snRNP assembly (GO:0000387)

Organism: Caenorhabditis elegans
Source: WormEnrichr library GO Biological Process 2018
Set type: genes annotated to a Gene Ontology biological process

Genes (11):
- snr-4 (putative small nuclear ribonucleoprotein Sm D2)
- prp-6 (Pre-mRNA-processing factor 6)
- snr-3 (Sm domain-containing protein;putative small nuclear ribonucleoprotein Sm D1)
- rbm-22 (Pre-mRNA-splicing factor RBM22)
- smi-1 (Gem-associated protein 2)
- snr-6 (putative small nuclear ribonucleoprotein E)
- lsm-4 (putative U6 snRNA-associated Sm-like protein LSm4)
- snr-1 (Small nuclear ribonucleoprotein Sm D3)
- F10B5.2 (Protein AAR2 homolog)
- F40F8.11 (NADAR domain-containing protein)
- prp-8 (Pre-mRNA-splicing factor 8 homolog)
